Organism: Candidozyma auris
Source: Gene Ontology annotations
Aspect: molecular function
Evidence codes: IEA electronic annotation

Genes annotated directly: enables, IEA (25):
B9J08_000828, B9J08_001019, B9J08_002151, B9J08_002618, B9J08_003490, B9J08_003674, B9J08_003928, B9J08_004551, B9J08_004552, B9J08_004925, B9J08_005353, B9J08_005478, CJI97_000211, CJI97_001039, CJI97_001222, CJI97_001353, CJI97_002672, CJI97_004095, CJI97_004804, CJI97_004900, CJI97_004901, CJI97_004903, CJI97_005009, CJI97_005436, CJI97_005561

GO term: serine-type endopeptidase activity
Catalysis of the hydrolysis of internal, alpha-peptide bonds in a polypeptide chain by a catalytic mechanism that involves a catalytic triad consisting of a serine nucleophile that is activated by a proton relay involving an acidic residue (e.g. aspartate or glutamate) and a basic residue (usually histidine).
Identifier: GO:0004252
Parent terms: is a endopeptidase activity; is a serine-type peptidase activity
